HOXD8 (homeobox D8)
Homo sapiens, ChEA3 tissue library, ovary

Content: genes co-expressed with the factor in samples of this tissue

Co-expressed genes (300):
HOXD1, CIMIP2B, MYNN, PPA1, MRPL15, ANKRD49, FPGT, PCNP, NDUFB1, NDUFB5, HOXD4, RBIS, NIPSNAP2, MAGT1, CPNE3, ATP5PB, MTERF3, DBX2, MAT2B, PLEKHF2, GPM6B, CIBAR1, TMEM165, PYURF, NARS2,
SERP1, ATRAID, LTAP1, ZBTB6, DMAC1, RAB2A, SUCLG1, AC005086.3, ISCA1, B3GALNT1, CHODL, FBXL3, CEP70, LYPLA1, AHR, ARMC1, ARFIP1, MPC1, GLRX5, ZFAND6, DEFB1, PRCP, RPS3A, ZNF322, SLC35A5,
RPL24, ZNRF2, FNTA, CHMP5, RPS10, CARF, FASTKD2, RPL39, PRIM2, CT45A10, SNX16, TNMD, PLA2G12A, COMMD3, TMEM230, KRCC1, ZMYM1, RPS27, NCKAP1, SDHD, VDAC3, HIKESHI, RYK, ZBTB10, VLDLR,
ATP5ME, TMED2, MOB4, FASTKD1, P2RX6P, NAB1, DCK, DIPK2A, POLR2M, ZFAND1, NIT2, NCK1, RNY4P13, BTG3, COX5B, PREPL, ARV1, NIPSNAP3A, SAMD13, IL13RA1, HIPK3, DPY19L4, LBH, RAB6A, ZNF572,
SLC33A1, DNAJC19, KLK8, VTCN1, TMEM267, SF3B1, KBTBD3, G2E3, MFN1, ATL2, DCUN1D1, MRPL13, UBE2D2, NDUFB9, HOXD9, USP1, COPS5, GTF3C3, CTB-159G17.4, ATP6AP2, ATP5PD, YTHDF3, CEP20, PCMTD2, SLC25A12,
ZNF879, MRPL33, GLO1, UQCRB, PDCD10, TOMM70, ZNF148, TMEM128, S100A13, ZBTB44, ASS1, CDK2AP1, RPL10A, ACTL6A, GOLGA7, ANAPC16, SNAPIN, RPS6, RPS15A, ADD3, ZSCAN31, PCMTD1, SSR2, ATP6V1E1, OSGEPL1,
SELENOF, PTGS1, TRUB1, ZBTB33, XPO1, COP1, TBL1XR1, MRPL35, COPB2, POLR2K, SP3, ARPC5, NDUFAF5, SEC22A, TSPAN6, UQCRC2, ZNF664, OMA1, TMEM126B, GTF3A, AQP5, ASNSD1, API5, CBX1P5, CEPT1,
RP11-467J12.4, PIGC, FBXO4, RPS7, TMEM38B, CANX, OGT, DRAM2, TRMT10C, KLHL24, HMGB1, ZNF701, FAM162A, SGCB, ENDOD1, TP53INP1, PPEF2, PDCD6, CENPQ, TMEM67, ORMDL1, MFF, CT45A6, CCDC117, RP11-14I2.2,
FHIP2A, NMD3, RNF170, PAIP1, EIF4E3, FAM8A1, NDUFB6, RMDN1, TAF7, FBXO3, FUNDC2, RPL21, NDUFS1, NXT2, RPS14, SLC19A3, LPAR3, AC092569.2, BKGD, SLC25A36, RPS11, MRPS35, INTS8, CST9, SLC25A46,
PSMD10, KANSL1L, NECTIN3, RPS18, SLAIN1, MRPL47, EMC2, OSBPL10, HAX1, SUB1, AZIN1, ESRP1, RP11-488L18.4, RNF138, BTF3L4P2, SRP9, CGGBP1, VMA21, CAPZA2, FNIP1, EPHX4, NRSN1, RP11-111K18.1, LAMTOR3, C5orf24,
GNG10, EIF3M, YIPF6, CMTM6, HBP1, CIAPIN1P, SGCE, FASTKD3, SLC25A40, MRPL48, ZNF639, MRS2, RP11-98J23.2, SGMS2, ACADM, TMEM141, TMEM126A, C18orf32, PPCS, GUSBP1, ZNF680, CALM2, CHMP1B2P, NUDT12, STXBP3,
H1-2, KLHDC2, TMEM106B, JTB, RPL9P8, AFTPH, NNT, CDC42, SLC30A5, RNF139, COXFA4, CYC1, IFT46, TWF1, E2F5, UBE2Q1, WASL, DOK5, ANKRD46, TMEM59, CEP57, HACD4, HMX1, EXOC1, PRKAA1
